Organism: Arabidopsis thaliana
Source: Gene Ontology annotations
Aspect: molecular function
Evidence codes: IBA biological aspect of ancestor; IDA direct assay; IEA electronic annotation

Genes annotated directly (5):
- PMS1 (DNA mismatch repair protein): contributes to, IBA
- AT2G30350 (Excinuclease ABC, C subunit, N-terminal): enables, IEA
- AtCaN2 (Ca(2+)-dependent nuclease family protein): enables, IDA PMID:22450164
- MRE11 (DNA repair and meiosis protein (Mre11)): enables, IEA
- MLH1 (MUTL-homologue 1): contributes to, IBA

Genes annotated directly: enables, IBA (6):
AT3G32920, AT5G07810, CHR18, RECA1, RECA2, RECA3

Further genes annotated to more specific terms (36):
- ENDO5
- AT1G48360 (zinc ion binding/nucleic acid binding/hydrolase)
- MMH-1 (MUTM homolog-1)
- ATNTH1 (DNA glycosylase superfamily protein)
- DML2 (demeter-like 2)
- AT3G43910 (MutS2)
- BBD1 (bifunctional nuclease in basal defense response 1)
- AT2G26840 (MutS2)
- ENDO4
- AT5G46580 (pentatricopeptide (PPR) repeat-containing protein)
- AT5G26680 (5'-3' exonuclease family protein)
- NTH2
- DML3 (demeter-like protein 3)
- AT1G18090 (5'-3' exonuclease family protein)
- AT1G01880 (5'-3' exonuclease family protein)
- AT1G29630 (5'-3' exonuclease family protein)
- UVH1
- DME (HhH-GPD base excision DNA repair family protein)
- AT3G52050 (5'-3' exonuclease family protein)
- AT3G48900
- ENDO2
- UVH3 (5'-3' exonuclease family protein)
- ARP (apurinic endonuclease-redox protein)
- MUS81
- AT4G36050
- AT3G48425 (DNAse I-like superfamily protein)
- AT1G19660 (Wound-responsive family protein)
- AT5G39770
- DML1 (demeter-like 1)
- AT1G34380 (5'-3' exonuclease family protein)
- OGG1 (8-oxoguanine-DNA glycosylase 1)
- emb2411 (DNA replication helicase)
- RAD51C (RAS associated with diabetes protein 51C)
- ERCC1 (nucleotide repair protein)
- ENDO3
- BFN1 (bifunctional nuclease i)

GO term: DNA endonuclease activity
Catalysis of the cleavage of ester linkages within deoxyribonucleic acid by creating internal breaks.
Identifier: GO:0004520
Synonyms: endodeoxyribonuclease activity
Parent terms: is a endonuclease activity; is a DNA nuclease activity
Child terms with annotated genes: single-stranded DNA endonuclease activity (8); DNA-(apurinic or apyrimidinic site) endonuclease activity (11); DNA endonuclease activity, producing 5'-phosphomonoesters (14); DNA endonuclease activity, producing 3'-phosphomonoesters (8); T/G mismatch-specific endonuclease activity (3); flap endonuclease activity (11); double-stranded DNA endonuclease activity (2)
